post-chaperonin tubulin folding pathway
Arabidopsis thaliana, Gene Ontology annotations

Completion of folding of alpha- and beta-tubulin; takes place subsequent to chaperonin-mediated partial folding; mediated by a complex of folding cofactors.

Identifier: GO:0007023
Parent terms: is a tubulin complex assembly
Aspect: biological process
Evidence codes: IBA biological aspect of ancestor; IEA electronic annotation

Genes annotated directly (4):
- EMB2804 (tubulin folding cofactor B): involved in, IEA
- KIS (tubulin folding cofactor A (KIESEL)): involved in, IEA
- POR (C-CAP/cofactor C-like domain-containing protein): involved in, IEA; IBA
- TTN1 (ARM repeat superfamily protein): involved in, IEA
